Organism: Aspergillus nidulans FGSC A4
Source: Gene Ontology annotations
Aspect: biological process
Evidence codes: IEA electronic annotation

Genes annotated directly (1):
- mpdA: involved in, IEA

GO term: mannitol metabolic process
The chemical reactions and pathways involving mannitol, the alditol derived from D-mannose by reduction of the aldehyde group.
Identifier: GO:0019594
Synonyms: mannitol metabolism
Parent terms: is a hexitol metabolic process
Child terms with annotated genes: mannitol catabolic process (1)
